# DNA metabolic process

Organism: Candida tropicalis MYA-3404
Source: Gene Ontology annotations
Aspect: biological process
Evidence codes: IEA electronic annotation

Any cellular metabolic process involving deoxyribonucleic acid. This is one of the two main types of nucleic acid, consisting of a long, unbranched macromolecule formed from one, or more commonly, two, strands of linked deoxyribonucleotides.

Genes annotated directly: acts upstream of or within, IEA (9):
CTRG_02939, CTRG_02989, DLH1, MRE11, RAD1, RAD51, RAD57, SPO11, TOP2

Further genes annotated to more specific terms (118):
ORC4, CTRG_04789, CTRG_00376, MSH2, CTRG_00333, CTRG_02789, CDC46, CTRG_02793, SMC2, SMC1, CTRG_00503, CAS1, HAT1, EST3, CTRG_05587, CTRG_02136, CTRG_05493, RFC5, TOP1, STN1, RFC1, RIM1, CTRG_05491, CTRG_04689, MSH6,
TERT, CTRG_06141, MCM3, POL2, CTRG_03903, RAP1, CTRG_04401, CTRG_00283, YKU80, CTRG_01837, RNR1, GCF1, CTRG_00493, CTRG_00118, RAD14, EST1, CTRG_01802, POL1, CTRG_00481, MEC3, MCM6, PSF2, CTRG_02042, CTRG_04155, CTRG_00586,
CTRG_00701, CDC13, RAD52, EXO1, HYS2, CTRG_02847, MLH3, MMS21, CTRG_00756, SEF1, CTRG_05704, APN2, CTRG_03391, CTRG_05058, CTRG_02631, ORC1, CTRG_00802, RFC3, CTRG_05088, SMC4, CTRG_03756, RFC2, POL32, TEL1, RAD23,
TEN1, NTG1, RAD3, CTRG_02493, RAD18, CTRG_01959, CTRG_00417, CTRG_02929, MLH1, RAD2, RNR3, RAD50, CTRG_02224, FPG1, PMS1, SIR2, CTRG_06156, HMI1, PRI2, CDC47, RAD10, RFA1, CDC54, CTRG_01241, CTRG_01064,
MCM2, CDC45, CTRG_00856, MGM101, ADAEC, POL3, REV3, CTRG_02363, DNA2, LIG4, ORC3, APN1, OGG1, RAD59, MSH3, SGS1, CTRG_01943, DPB2

Identifier: GO:0006259
Synonyms: cellular DNA metabolism; DNA metabolism
Parent terms: is a nucleic acid metabolic process
Child terms with annotated genes: telomere maintenance (12); DNA replication (42); DNA topological change (3); DNA replication initiation (9); DNA repair (68); DNA damage tolerance (1); DNA recombination (18); DNA integration (3); DNA strand elongation (1); mitochondrial DNA metabolic process (4); DNA replication, Okazaki fragment processing (1); maintenance of DNA repeat elements (1); DNA biosynthetic process (7)
